Organism: Homo sapiens
Source: Alliance of Genome Resources disease annotations
Evidence codes: IAGP association of genotype and phenotype

Associated genes (1):
- NDUFS2 (NADH:ubiquinone oxidoreductase core subunit S2): implicated, IAGP

Disease: nuclear type mitochondrial complex I deficiency 6
A nuclear type mitochondrial complex I deficiency that has material basis in homozygous or compound heterozygous mutation in the NDUFS2 gene on chromosome 1q23.
Identifier: DOID:0112066
Synonyms: MC1DN6
Parent terms: is a autosomal recessive disease; is a nuclear type mitochondrial complex I deficiency
